spliceosomal complex (GO:0005681)
Rattus norvegicus, miEAA, GO Annotations indirect mature

microRNAs (2):
rno-miR-200a-3p, rno-miR-17-5p
